Gene list: LINC01693
Species: Homo sapiens
Database: Enrichr library lncHUB lncRNA Co-Expression
Set type: genes whose expression correlates most with the named gene across public RNA-seq samples
Resource: https://amp.pharm.mssm.edu/lnchub/

Genes (100):
- AMN (amnion associated transmembrane protein)
- ANKS3 (ankyrin repeat and sterile alpha motif domain containing 3)
- BICC1 (BicC family RNA binding protein 1)
- BIN1 (bridging integrator 1)
- BIVM (basic, immunoglobulin-like variable motif containing)
- C16orf86 (chromosome 16 open reading frame 86)
- C9orf50 (chromosome 9 open reading frame 50)
- CATIP (ciliogenesis associated TTC17 interacting protein)
- CCDC148 (coiled-coil domain containing 148)
- CCDC198 (coiled-coil domain containing 198)
- CDH6 (cadherin 6)
- CDK10 (cyclin dependent kinase 10)
- CLTRN (collectrin, amino acid transport regulator)
- CNDP2 (carnosine dipeptidase 2)
- COQ9 (coenzyme Q9)
- CREB5 (cAMP responsive element binding protein 5)
- CRLS1 (cardiolipin synthase 1)
- CTSC (cathepsin C)
- CYREN (cell cycle regulator of NHEJ)
- DOC2A (double C2 domain alpha)
- DYNC2LI1 (dynein cytoplasmic 2 light intermediate chain 1)
- ENKD1 (enkurin domain containing 1)
- ENTREP2 (endosomal transmembrane epsin interactor 2)
- EVC (EvC ciliary complex subunit 1)
- EZR (ezrin)
- FAM149A (family with sequence similarity 149 member A)
- FHL1 (four and a half LIM domains 1)
- FIBIN (fin bud initiation factor homolog)
- FLRT3 (fibronectin leucine rich transmembrane protein 3)
- GALNT11 (polypeptide N-acetylgalactosaminyltransferase 11)
- GALNT14 (polypeptide N-acetylgalactosaminyltransferase 14)
- GGT1 (gamma-glutamyltransferase 1)
- GGTLC2 (gamma-glutamyltransferase light chain 2)
- GLIS2 (GLIS family zinc finger 2)
- GPRC5C (G protein-coupled receptor class C group 5 member C)
- HNF1B (HNF1 homeobox B)
- HOXA3 (homeobox A3)
- HS3ST1 (heparan sulfate-glucosamine 3-sulfotransferase 1)
- ITGB8 (integrin subunit beta 8)
- ITM2B (integral membrane protein 2B)
- KANSL1L (KAT8 regulatory NSL complex subunit 1 like)
- KCNT2 (potassium sodium-activated channel subfamily T member 2)
- KCP (kielin cysteine rich BMP regulator)
- KIF12 (kinesin family member 12)
- LAMB1 (laminin subunit beta 1)
- LIAT1 (ligand of ATE1)
- LNP1 (leukemia NUP98 fusion partner 1)
- LRRC75B (leucine rich repeat containing 75B)
- LRRK2 (leucine rich repeat kinase 2)
- LRRN4 (leucine rich repeat neuronal 4)
- LYG1 (lysozyme g1)
- MACC1 (MET transcriptional regulator MACC1)
- METTL27 (methyltransferase like 27)
- MYOM3 (myomesin 3)
- NHERF4 (NHERF family PDZ scaffold protein 4)
- NIT2 (nitrilase family member 2)
- OCIAD2 (OCIA domain containing 2)
- PAPLN (papilin, proteoglycan like sulfated glycoprotein)
- PAX2 (paired box 2)
- PDZK1 (PDZ domain containing 1)
- PDZK1IP1 (PDZK1 interacting protein 1)
- PGGHG (protein-glucosylgalactosylhydroxylysine glucosidase)
- PJVK (pejvakin)
- PKD2 (polycystin 2, transient receptor potential cation channel)
- PKHD1 (PKHD1 ciliary IPT domain containing fibrocystin/polyductin)
- PLAAT3 (phospholipase A and acyltransferase 3)
- PLEKHH2 (pleckstrin homology, MyTH4 and FERM domain containing H2)
- POU3F3 (POU class 3 homeobox 3)
- PRKAB1 (protein kinase AMP-activated non-catalytic subunit beta 1)
- PTH2R (parathyroid hormone 2 receptor)
- QRFPR (pyroglutamylated RFamide peptide receptor)
- RAB36 (RAB36, member RAS oncogene family)
- RBPMS (RNA binding protein, mRNA processing factor)
- RCBTB2 (RCC1 and BTB domain containing protein 2)
- RDH5 (retinol dehydrogenase 5)
- RHEX (regulator of hemoglobinization and erythroid cell expansion)
- RSPH14 (radial spoke head 14 homolog)
- SEC14L6 (SEC14 like lipid binding 6)
- SHMT1 (serine hydroxymethyltransferase 1)
- SLC2A9 (solute carrier family 2 member 9)
- SLC3A1 (solute carrier family 3 member 1)
- SLCO4C1 (solute carrier organic anion transporter family member 4C1)
- SLITRK4 (SLIT and NTRK like family member 4)
- SOSTDC1 (sclerostin domain containing 1)
- SPATS2L (spermatogenesis associated serine rich 2 like)
- SPMIP1 (sperm microtubule inner protein 1)
- SPP1 (secreted phosphoprotein 1)
- SPTLC3 (serine palmitoyltransferase long chain base subunit 3)
- SULT1C4 (sulfotransferase family 1C member 4)
- TCTN1 (tectonic family member 1)
- TMEM139 (transmembrane protein 139)
- TMEM140 (transmembrane protein 140)
- TMEM252 (transmembrane protein 252)
- TNFRSF12A (TNF receptor superfamily member 12A)
- TNFSF12-TNFSF13 (TNFSF12-TNFSF13 readthrough)
- TNFSF13 (TNF superfamily member 13)
- TPK1 (thiamin pyrophosphokinase 1)
- TRABD2B (TraB domain containing 2B)
- UGT2A3 (UDP glucuronosyltransferase family 2 member A3)
- WDR91 (WD repeat domain 91)
